# follicle-stimulating hormone receptor activity

Organism: Xenopus tropicalis
Source: Gene Ontology annotations
Aspect: molecular function
Evidence codes: IBA biological aspect of ancestor; IEA electronic annotation

Combining with follicle-stimulating hormone to initiate a change in cell activity.

Genes annotated directly (1):
- fshr (follicle stimulating hormone receptor): enables, IEA; IBA

Identifier: GO:0004963
Synonyms: follicle stimulating hormone receptor activity; FSH receptor activity
Parent terms: is a protein-hormone receptor activity
